Organism: Homo sapiens
Source: Enrichr library lncHUB lncRNA Co-Expression
Set type: genes whose expression correlates most with the named gene across public RNA-seq samples
Resource: https://amp.pharm.mssm.edu/lnchub/

Genes (100):
AP1M1, BATF3, BEND6, C1orf216, C1orf54, C1QTNF2, CDKN2C, CERCAM, CERS5, CHST14, CMTM3, CNN3, CNPY4, COL5A3, COL6A2, COPS8, CPT1C, CPXM1, DBN1, DCHS1, DENND2A, DNAJC8, DUSP12, EFS, EMILIN1,
FAM229B, FKBP7, GAL3ST4, GCK, GNL1, GPR137, GPSM1, GPX7, HDGFL2, HHIPL1, HPF1, HTRA2, IFI27L2, IGDCC4, ISLR, JAM3, KCTD17, KDM4D, KHDC1, KLHDC3, LGALS1, LIX1L, LPAR1, LSM10, MAD2L2,
MAGED4, MAGED4B, MAPK7, MARCKS, MCRIP1, MLLT11, MORF4L1, NES, OLFML2B, OLFML3, P3H1, P3H3, PCOLCE, PDE6D, PHC2, PLEKHO1, PLPP7, POLR2G, POMGNT2, PRAF2, PRR3, PRRX1, PRTFDC1, RAB28, RAB3IL1,
RCN3, RGS16, RTL8C, S1PR2, SCNM1, SEPTIN7, SERPINH1, SMIM29, SNAPIN, SOX11, SPARC, SPSB4, SYDE1, TBCB, TIMP2, TMEM119, TMEM198, TMEM240, TPST1, TRIL, TRO, TUBA1A, TUBB2B, USP11, VASH1

Set: LINC01686
